Kinesin-like protein
Homo sapiens, Harmonizome dataset InterPro Predicted Protein Domain Annotations

Link: https://www.ebi.ac.uk/interpro/entry/IPR027640
Set type: protein domain
Association: protein-protein domain associations by sequence similarity to domain signatures
Measurement: association by computational motif search

Genes (43):
KIF3A, KIFC3, KIF25, KIF21A, KIF5A, KIF5C, KIF16B, KIF26A, KIF1C, KIF5B, KIF17, KIF18B, KIF7, KIF6, KIF1B, CENPE, KIF2A, KIF24, KIF3B, KIF15, KIF22, KIF18A, KIF26B, KIF14, KIF2B,
KIF4B, KIF3C, KIF21B, STARD9, KIF4A, KIF20A, KIF19, KIF11, KIFC2, KIF9, KIF13A, KIF27, KIF2C, KIF13B, KIFC1, KIF23, KIF1A, KIF12
